# H3K9me3_megakaryocyte_mm9_2

Organism: Mus musculus (genes given as human orthologs)
Source: Harmonizome dataset ENCODE Histone Modification Site Profiles
Set type: histone modification site profile
Association: gene-histone modification site profile associations by modification of histone near gene in cell line
Measurement: histone DNA-binding by ChIP-seq

Genes (1143):
SLCO5A1, PLAAT1, ALX1, GRAMD4, PCDHB10, TBL1X, FAM135B, RBM10, TMEM170A, UGGT2, APLP1, PPP1R3C, CTTN, MECP2, SPINT3, SYCP3, OSBPL10, TSLIG3C, HSPA1L, GNG8, GRID2, DNAJB3P, COL22A1, OR10G2, IZUMO2,
PEG10, ARX, CRMP1, CDH20, PCDHB16, KCND2, HOXA5, RFX8, H2AB1, ADAR, CDK16, PLD5, GPC2, CATSPERZ, NPY5R, RBM46, MYOF, GDI2, DIRAS2, SLC22A12, PCDHGB1, CCDC71, TIGD4, ACOT6, IGFBP7,
SACK1F, MYORG, SPO11, PAPOLB, CFAP221, TTC14, DMGDH, SLC2A12, ACTL6B, PCDHA7, POU3F4, KCNE4, SCOC, SPMIP5, SH3PXD2A, CPNE2, LRRIQ1, SOWAHA, PLAGL1, CD40, OR5V1, ACOT1, CHRNG, TMEM132C, HCRTR2,
SSPN, KCNG3, FGF13, CCDC89, LIMCH1, HOXA2, PDK4, DCAF12L1, PCDHB11, RD3, NKX2-8, SLC5A5, UNC5B, WDR41, MREG, SPHKAP, FAM89A, PCSK9, NR0B1, SNURF, ERCC6L, IGDCC4, TASOR, SEC22A, GPC3,
MAPK8IP1, MAML3, ZNF569, FAM149A, DDO, KRTAP6-1, LOC285423, SDC1, THOC2, SYCP1, MIR1193, EPHB3, C1orf53, MID1IP1, TMEM102, USP9X, PDCL, NPAS1, SERPINA3, DUSP9, SERPINA9, TMEFF1, PRSS46P, SLC68A1, MAGI1,
CNIH3, SLC36A3, HSF4, SLC44A5, RGS7, LOX, TAS2R7, SLC6A2, ARSJ, PAQR9, TCTN2, SLC17A2, LCE3C, WDR35, CFAP73, AURKC, TKTL2, ANKRD55, TSC22D1, NWD1, MIR299, EVC2, LRRC38, MEIOC, CGNL1,
ARTN, GPM6B, PCDHB17P, TMEM174, CHRD, COLEC12, CALN1, IL20, PLA2G5, CCDC60, STPG2, DBX2, OR52K2, FBN2, MAGEA10, KCNS2, PTCHD1, USP29, SLC41A2, NCMAP, ABCA13, DMRT2, FAM135A, SNORA70, LRTM1,
KRTAP22-2, AKR1D1, CCER1, MIR136, ZNF518A, IFT70A, NMNAT2, HAPLN4, PHYHIP, BMP8B, BMAL1, SLC16A5, POTEG, DCT, ILDR1, AMPH, PNCK, CITED1, ITM2C, ILKAP, MIR488, SCRT1, ALKAL2, GK5, PNPLA1,
ATR, NOTCH4, IRF5, CDC50B, BOLL, OTUD6A, NEB, SHROOM2, ZRSR2, PTGDR2, MDFI, TAS2R1, IDH3G, PCDHGB5, ZIM3, FOXP2, VAMP3, TDRD9, AMOTL1, PCDHA11, CCDC187, HSPA12A, SPATA9, ZCCHC14, PCDHB19P,
ZNF442, SERTM1, TRIM7, SOX30, PCDHB15, SH2D1B, PROP1, GK2, PROZ, HCFC1, DCAF12L2, PRLR, HCCS, DDX43, PAMR1, FIBIN, SHCBP1L, OR52E2, MB21D2, ST6GAL2, NNAT, LRRC30, CRYM, PROCA1, RBMXL2,
RIBC2, PARP12, MN1, CCDC185, LRG1, CFAP91, ANKFN1, PCDHGA7, PKIB, RAP2C, ETNK2, SOX14, LVRN, DTX4, ZIC4, KLHDC8B, CASR, ZNF250, C5orf47, PCDHGA9, OCSTAMP, PCDHB8, DLK2, SLC24A2, FMR1,
DOP1B, RAB11FIP3, CYP19A1, DBN1, TMC2, GLT6D1, MAL2, SMARCA5, CATSPERG, EXOC3L4, HDAC7, GALNT14, TKTL1, TAS2R38, EFNB1, PLBD1, KCNV1, GRHL2, NBL1, TEAD4, ZXDA, NRSN2, SLC24A3, DPPA2, YPEL1,
MAGEA2, FOXA2, CACNA1A, CCDC57, COG2, HDDC3, LDOC1, OPLAH, UGT1A9, OR10AD1, SRGAP1, ABCG2, KCTD17, SPMIP4, MYRIP, DNAJB8, ZBTB10, ALX3, TRIM62, PHF8, FOXQ1, HUWE1, PRR18, PACSIN1, PLCXD3,
PTPDC1, PCDHGA8, GIPR, SMC1A, KLHL3, SYCP2, HTR5BP, HRC, BGLAP, LAMC2, ANKS6, KCNV2, ZNF711, QNG1, IPCEF1, TAF7L, TBX20, MYO18B, OR2A5, H1-7, LOC101928761, CASTOR1, KLF2, IQCF6, PAK5,
PCDHA9, GALR3, CD2, NUDT11, TNFSF10, GUCA1B, PDE6A, KCNB2, TRAM1L1, TREH, ATOH1, ATP8B1, SNTG1, SVOP, AP5Z1, EEF2, SYCN, CDKN1C, RBM15, IDE, SNORD37, SLC25A31, CASK, OLIG2, COL15A1,
TRIM17, ADAMTS9, NALF1, TNXB, NUP62CL, OXGR1, MAB21L1, NAP1L5, SPTBN4, MED14, N4BP3, CYP21A2, PCDH18, KCNK12, C1orf94, GFRA3, CD163, RAB40B, SLC60A2, HMGCLL1, RAB37, ELF4, GPR37, PPP1R36, RLN3,
KLHL22, ASB18, SERPINA1, XKR6, LHX3, FER1L4, DAPK3, SIRT5, FBXO46, GPR6, PCSK1, BEAN1, CACNA2D1, CPEB1, ZFP2, UBTFL1, KCNS3, NUCB1, SEPTIN14, RMST, KCNJ3, EREG, CD302, RASGRF2, PRR23A,
PTCHD3, ROR2, TTC34, FAM171A1, RBMS3, IZUMO1, SIDT1, USP50, WDR31, NLGN1, KRTAP6-2, PCDHAC1, ADRA1B, EFCAB6, FUT4, FGFR2, LRP11, MCUB, RIMKLA, CYP2R1, LPAR3, C2CD4A, CCL19, EPHA6, ACTG1,
CBLN1, FTMT, PCDHB7, OR10H1, SAMD7, H2BC1, NELL2, PRRT3, WFDC2, NAA11, SOHLH2, KCNG1, SLC16A2, GPR176, PLEK2, PCDHGA4, CCSAP, KCNF1, ZMYND15, FBLIM1, SLC2A7, C8orf34, TOP6BL, PREX2, SSR4,
NUDT10, KTN1, DMC1, TRANK1, SLC25A5, DLGAP1, CBR3, PCDHA6, PCDHGC5, TDH, TMEM184C, AGXT2, FAM241B, PCDHGC4, BEND5, RTL5, SH3GL3, UPB1, BCL2L14, OR56B1, MIR326, HSD3B2, GALR2, CELSR3, RNF39,
PCDHA12, AMDHD2, DCLK1, TSC22D3, COL19A1, PAX3, POU4F3, DLEU7, RSPH3, ATP11C, JADE1, PPP1R3G, TRIM61, LRATD1, PCDHA3, DAZL, SPATA16, SPEM2, PHYHIPL, MIR433, PRPS1, MAP4K3, CELSR2, UFSP2, TRIM54,
TMPRSS12, PCDHB12, ADCK2, MYF6, ZBTB40, GLB1L3, KBTBD7, RPH3AL, SLC5A8, EPHX1, PCDHB3, TRIM52, RTL1, CLDN17, SFMBT2, MIR1251, TRHDE, TDRD5, HDGFL1, BCOR, MANEAL, LOC389895, ALKAL1, UBQLN2, RASSF10,
NWD2, PCDHA2, SCAP, RHBDD1, APOE, FOXO4, GGTA1P, KLC3, KIAA1549L, DRC12, RAB33A, FIGNL2, LDHAL6B, ZNF35, KCNH7, SLC36A4, FGD1, PDZD4, CAPN10, CYP2B6, GRIK1, EVA1C, IMPACT, FEZF1, SPATA7,
GRM1, NYX, GCNT4, SERPINA12, FUCA1, PCDHB1, FSTL1, KRTAP24-1, COL24A1, FGF16, PLP2, PABPC1, KIF2B, CCDC158, ZNF641, RBAK, TULP2, HTR7, WBP2NL, PLEKHD1, TMBIM1, DISC1, NXNL1, ABCC12, DDIT4L,
FCMR, SLC38A4, CXADR, KLRB1, OR1D2, PRAP1, GPC6, ZNF25, ANGEL2, ANO5, RPL10, DDX4, NEXMIF, TCFL5, TEX12, SYN2, PCDHB14, PGBDF, STAG2, CFAP263, ALG13, PTPRR, ALK, C2CD4D, USP26,
GNAO1, AP1S2, SLPI, CASP12, DNER, DPPA5, HSPB1, TEKT5, SIX2, PHF14, ITGA9, MICB, CKMT2, PGCKA1, GAPDHS, KRTAP5-3, MIR26B, ADCY3, HSPB3, CYP4F12, IL16, HMGB3, MIR22, RIBC1, ZNF454,
NRXN3, PCARE, ARHGEF28, RGS6, ZFP37, ESX1, CYP3A5, SERPINA6, TFPI2, CACNA1B, FREM3, RPGR, CSTF2, UPK3B, TENM3, HAPLN2, PHF6, PODXL2, ADTRP, TRIM42, KLHL34, FAT1, CLGN, VWDE, PDHA2,
SHROOM1, SULT2A1, RBBP7, NAA10, SCG3, BCLAF3, IRS4, TSPYL5, KRTAP26-1, NRK, CLDN14, PAX6, DSC3, DNAI2, KCNC2, CRADD, UNC13C, MICAL2, CDH15, VNN1, FSBP, MIR411, PFN3, MAGEB4, WASF3,
BDNF, CD4, KCNK2, GRB14, BMP4, OR2Z1, RDH16, ZXDB, COL9A1, ITGA1, TBC1D8B, H2BW2, CHST7, CLIC6, MIR34C, CLMN, DPF1, HOXD10, CAP2, AGAP2, MAP6D1, OR52B2, EPN2, PLA2G4E, DMWD,
SERPINA10, SUSD5, MAEL, MIRLET7B, GALNT4, STAG3, PTGIS, RGMA, SLC7A2, PCDHB18P, GK, GALNT17, PCDHB13, PCDHGA10, CNKSR2, OR2D3, CNTN1, CACNG1, FRMD3, CLCN4, PITX2, CYP8B1, GXYLT2, RASEF, KCNE3,
VANGL1, TERF1, PCDH15, TBC1D30, HHATL, MIR758, HPF1, GABRB3, OR13C8, CAPN3, CCL27, BDKRB1, HOATZ, TGDS, LCE3E, NIPSNAP3A, PRDM13, EPO, ODAD1, SOWAHD, FSCN1, ACMSD, DEFB129, DNAAF6, PRDM2,
ANK3, ZNF846, KLHL14, MAFF, LRRC20, PM20D2, CXCL16, OR4D6, MYF5, CNDP1, ATP9A, OASL, SLC6A8, XKR4, GCM1, PLEKHG4, CDV3, FRRS1L, DTD2, ARNT2, KCNAB1, ZIC1, ARHGEF17, GNAI1, MAGEA8,
MIR127, ASPNAT, GPC4, CDR2L, SHISA7, FOXE1, PCDHB2, NDUFA1, USP51, TNNC2, F11, PCDHGA1, CMTM1, CTNNBIP1, RSPO2, ADGRV1, GPR158, CIMIP5, SMC1B, PLS3, L3MBTL4, GPRIN1, MYO5B, HTATSF1, MKRN3,
PDZRN4, NDN, WFDC12, PCDHAC2, ATF7IP2, OR5AU1, SLC7A14, VWA5B2, TACSTD2, CLVS2, KRTAP12-2, LIN7C, KCNA1, ASPHD2, KLHL5, XK, MAOA, KRTAP19-5, NLRP5, JPH1, CCDC149, PCDHGB4, PCDHGB6, OR5H2, ZFX,
HMX1, PRSS48, MAGEL2, PPP2R2B, BTNL2, USP35, MMP23B, NPTX2, CD33, PPP1R3F, MEI1, SULT1B1, LHFPL7, TFF2, TMPRSS2, NSD1, LRRN1, HSD17B2, ANKRD36, CFAP107, SNAPC3, TRPV3, TM4SF4, PDE8B, DPYSL4,
RNASE2, BMPR1B, FZD9, LOC102723903, SPACA1, NALF2, RNF215, RBM3, STEAP2, HSPA2, FOXD3, KCNC1, SGK1, DMTN, LOC100505767, MAMLD1, STAC, VWA5B1, CAPNS2, LUZP4, ANKRD33, KBTBD13, OTUD1, FAM184A, CCDC17,
M1AP, DDX17, TUBA3E, GAS6, WFDC11, FCN1, CHCHD2, CIMIP4, USP27X, FBP1, RPS4Y2, PDCL2, TMEM47, TEX11, FAM234A, COL8A2, GALNTL6, NHSL2, OR13C3, MAP7D2, SLC46A2, TRAF1, ERAS, KRTAP11-1, SLC22A7,
CHODL, C16orf95, CNR2, SLC22A13, APOO, LEPR, EDNRB, PCDHA10, GCHFR, TMPRSS5, TFR2, BCORL1, RNF187, KRTAP5-2, DYNLL2, TRIM60, OR10P1, PPP1R14C, AADACL3, IL23R, PCDH19, RTL6, ZIC3, KCNQ1OT1, SLC16A12,
H2AC1, C4orf51, FHL2, PKDREJ, MEOX2, CSHL1, MIR539, MUC19, FTHL17, TNP1, KDELR3, ZNF226, MAML2, CIMIP7, MIR432, KCND1, AIRN, LONRF3, PCDHGA11, TMEM108, KIF3C, ATP1A4, SPSB4, DDI1, GUCA1A,
HECW1, LPCAT2, TCF21, SYN1, NHS, MAP10, CES1, GPR50, PCDHB9, HS6ST2, TOLLIP, CYP4F2, C11orf16, PHLDB2, MROH5, JAM3, OR10H5, TNIP1, ERICH3, NXF2, CHRM2, RPL10L, KRTAP21-1, KIF6, POU6F1,
SSTR1, COX8C, APP, RPL39L, MRAP, OCIAD2, SLC9A7, SLC9B2, CUZD1, FSIP1, PCDHB6, MIR1197, AR, CAPZA3, OR10G4, CRHR2, ZNF595, CLDN8, ZNF616, IGSF9B, IGF2R, TAF9B, CPXM1, WDR86, GARIN1B,
CFAP90, TTLL2, SELENON, BCAS1, CEACAM5, SKOR2, RBP3, PCDHA5, PCDHGA12, GIMAP6, OLFM4, HSPA1A, HYKK, PCDHGA3, ERICH2, MIR495, SYNDIG1, ZSCAN18, NLRP12, RCVRN, KHDC3L, TACR3, KLKB1, ZAR1, PCDHA1,
PFN2, PCDHA8, ACOT11, HTR1F, PLCZ1, FZD2, BHMT2, ACTN2, DGKK, DRAM1, FZD7, TCL1A, MIR380, ZRSR2P1, PCDHA4, PCDHGB2, PEG3, NCKAP1L, NKAP, EPOP, CEP164, SLC25A2, RFLNA, DAB1, PLPPR5,
ADAM22, PRICKLE2, NDUFB11, PCDHB4, CDR1, ARHGAP6, PCDHGA2, MMP14, TDRD1, OTUD5, FOXC2, DYSF, HEATR6, KRTAP7-1, RLIM, IRX2, TOPAZ1, GCNT3, BEST1, OR7G3, ADAMTS5, C20orf96, GPAT2, PCDHGB3, SOX3,
TNFRSF25, SLC25A19, C1QTNF4, CPLX1, KRTAP13-2, HSPA1B, KLF14, TMEM171, LMO3, LANCL3, FARP1, MIR323A, SMS, PRR5, RHBDF1, CALML3, HP, MIR543, PLCE1, MIAT, TMEM200A, BRDT, PRSS23, PDCD7, TIMD4,
KCNJ11, DGAT2L6, IMP3, FAM50B, KIF1A, HVCN1, PLLP, MAGED1, SAA4, DBX1, SGCE, RGR, GJD2, ZMAT4, YIPF6, RPS6KA3, ARHGEF26, SOX2
